Organism: Caenorhabditis elegans
Source: WormBase anatomy annotations (part 1 of 2)

Genes expressed here (7):
- skr-19 (Skp1-related protein): enriched, WBPaper00036375; WBPaper00037950; WBPaper00061340
- ceh-32 (Homeobox protein ceh-32): enriched, WBPaper00036375; WBPaper00061340; WBPaper00061651
- crim-1 (Cysteine-rich motor neuron 1 protein;Cysteine-rich motor neuron 1 protein-like): enriched, WBPaper00037950; WBPaper00061340
- vab-3 (Paired box protein 6 homolog): enriched, WBPaper00036375; WBPaper00061340; WBPaper00061651
- ral-1 (small monomeric GTPase): enriched, WBPaper00037950; WBPaper00061340
- his-24 (Histone 24): enriched, WBPaper00036375; WBPaper00061340; WBPaper00061651
- tba-6 (Tubulin alpha chain): enriched, WBPaper00061340; WBPaper00061651

Genes expressed here: enriched, WBPaper00036375 (1943):
nep-11, F35D2.1, klp-12, F49E10.2, pst-1, hpo-6, ugt-55, F55D12.5, K11H12.4, gtbp-1, nhr-178, F20C5.6, aars-1, K04C1.2, Y53G8AR.8, arrd-25, snf-1, slc-9B.1, mep-1, unc-89, F54G2.1, F28H6.4, nhr-1, vps-35, bris-1,
rcan-1, F36A2.9, abt-4, C54G4.5, nhr-49, R07C12.4, dpy-23, enu-3.5, F44E2.4, C34F6.9, phac-1, zig-8, F13H8.1, C09G9.1, C24A8.6, Y61A9LA.1, C02F5.12, adh-1, slo-2, lin-23, fozi-1, srgp-1, tyra-2, guk-1, C53B7.3,
fln-2, D1054.1, tam-1, glb-23, F41C3.11, sqt-1, vab-23, inx-7, klf-3, lin-33, tub-2, T09E11.11, frm-7, frm-5.1, nhr-22, T05C1.1, islo-1, Y64H9A.2, Y37D8A.3, myo-1, idpp-16, pigo-1, mml-1, tat-3, lpr-3,
lam-3, dnj-17, cyp-36A1, eea-1, kvs-5, ceh-36, atx-2, cbp-1, lin-18, wrt-1, pry-1, ced-10, nhr-201, Y75B8A.39, pgp-9, ttbk-7, hum-7, mul-1, F59C12.3, ctbp-1, F47G4.4, T01B6.1, C34H4.2, spia-1, ptpn-22,
nhr-62, C26B9.1, K07E3.1, cyld-1, osta-2, C32D5.11, srlf-19, ten-1, T07A9.14, unc-43, rpl-7A, farl-11, rbf-1, F42G4.5, Y50D4B.4, ugt-44, ZC487.1, chd-3, slcr-46.1, F45D3.4, C30B5.2, ubc-20, igdb-2, drh-2, srh-74,
clc-14, lgl-1, unk-1, ahr-1, che-10, F53F4.12, C02B8.3, Y71H2AM.14, glt-1, pef-1, ifta-1, C35B1.2, sprr-1, ell-1, pccb-1, erfa-1, ptp-1, alh-3, sams-1, gld-2, gcn-1, zag-1, set-3, Y59E9AL.4, szy-2,
par-6, ctr-9, eaf-1, hsp-16.1, pek-1, cnnm-1, R07E4.5, cyp-13A2, mboa-3, F59E12.9, srv-1, Y7A5A.3, rike-1, pcm-1, ZC443.4, K01A2.10, npp-8, tag-273, hum-8, F18C5.5, nas-4, chtb-1, lir-2, cki-1, H41C03.1,
gst-26, sqt-2, max-1, T08B2.4, rpa-4, rabs-5, panl-3, nhr-68, zip-2, add-1, gei-15, pgp-1, sam-4, cyp-13A5, F53A10.2, mut-7, tex-2, T01H3.2, alh-11, hum-1, F26E4.7, mlk-1, nekl-3, C01B9.1, nhr-100,
C09D4.4, brf-1, cni-1, osgn-1, egl-4, W03B1.3, best-24, nhr-44, ckb-1, cct-7, tbc-7, nuaf-7, dgk-1, cyp-33E1, wbp-2, math-27, kin-29, K02E10.4, kin-2, eat-20, ZK1240.3, xnp-1, dlgr-1, mig-10, chd-7,
lec-10, T20F10.2, acs-13, lit-1, gap-2, C05D2.8, smap-1, tbca-1, T23F6.5, mthf-1, scd-2, F30A10.3, Y9D1A.1, lin-59, cey-4, vha-20, T22C1.6, T23G5.2, ucr-2.2, K11H12.8, glb-29, F20D1.3, F49E2.2, Y51B9A.9, F46F11.8,
cdh-1, unc-49, ZK637.14, fut-1, sma-10, F54C9.9, R07B1.7, gpb-1, ZC443.3, moe-3, gei-13, F37H8.2, cest-33, cpr-1, gyg-1, pes-7, sel-2, ZC247.2, Y55D5A.1, klp-11, ilys-4, spt-16, lonp-1, C01H6.3, mab-10,
taf-3, hpo-11, usp-46, hsp-4, tkt-1, F53A9.1, mdt-30, ztf-2, lpin-1, T28B11.1, agef-1, F47B7.2, mapk-15, unc-5, lips-5, acp-6, pugs-2, nhr-56, F53B3.5, abts-4, rgs-1, swan-2, ari-2, F53F1.3, nrfl-1,
T18D3.6, hst-3.1, C33D3.3, sup-26, odd-2, gmeb-1, nlp-53, F22H10.2, tpst-1, ugt-57, flr-4, T28A8.5, slc-17.3, sfxn-5, uaf-1, itx-1, R10E8.3, rab-19, cdk-9, ceh-58, nhr-195, F46B6.5, F46H5.4, unc-9, ints-11,
spr-4, lpr-4, unc-53, lsy-22, F40F4.7, cyk-3, nhr-116, melo-1, ceh-48, lron-9, sbt-1, fubl-1, pfn-1, R02D3.8, skat-1, crn-7, xbp-1, mfsd-10, smd-1, crh-2, H05C05.1, sec-15, snpc-4, unc-23, col-103,
nmtn-1, syg-1, syd-1, K07H8.9, C23F12.4, K10B3.5, mua-6, cup-16, apg-1, abu-12, mbk-2, F35F10.6, nhr-98, gid-2, grl-7, gpa-7, F25E5.1, daf-16, let-4, ZK858.5, dpy-20, eva-1, snb-1, acr-8, magu-3,
cfz-2, hpo-19, H03A11.2, kcc-1, coh-1, mboa-2, cst-2, aqp-2, F57G12.2, D1005.2, Y73B3A.9, ncs-5, C35D10.1, sgt-1, tdp-1, trp-2, srlf-30, F54D8.6, tbc-2, plc-1, R03E9.2, rei-2, smg-1, ttc-17, spc-1,
ifc-2, nhr-79, mfb-1, C35D10.12, pifk-1A, osm-11, tag-244, nas-14, egl-18, fbxl-1, tni-3, flwr-1, eif-3.D, F25B5.6, col-128, svh-5, mak-2, Y69A2AR.16, egl-9, hlh-30, kgb-2, acy-1, madf-3, qua-1, utx-1,
exc-7, Y49E10.21, scav-4, ubxn-3, ppat-1, anoh-2, T23G7.3, marc-5, gon-2, F49E2.5, cbpl-1, pbs-1, dkf-1, C02D5.2, daf-12, cpna-2, fcho-1, atf-6, ftt-2, famk-1, egg-6, ttn-1, R02D5.1, flcn-1, elo-3,
F46B6.6, snet-1, ZC196.1, C18A3.3, dyf-4, pold-1, twk-49, coq-1, rnh-1.0, try-12, D1054.5, T16G1.6, lat-1, clec-67, cebp-1, nhr-105, nhr-71, M01B2.10, C14A11.6, pdp-1, kdin-1, clp-4, apb-1, F45F2.9, hacd-1,
pab-2, B0303.11, fbxa-209, fshr-1, tmc-2, F56D3.1, F26G1.1, T28F4.4, C03H5.6, wrt-2, Y46G5A.29, fkb-7, glc-1, C16A3.6, afd-1, F52G3.5, K10D11.5, Y42H9AR.1, sdhb-1, ckb-2, wago-4, dnj-1, sea-2, acox-1.1, Y47D9A.1,
rnt-1, unc-10, clec-180, sqst-1, F12A10.2, R05D3.12, enpp-1, rig-6, pat-12, Y6G8.2, W03D2.6, gei-17, cbl-1, T22F7.4, drp-1, best-22, rsp-5, osm-1, dmsr-7, sao-1, F11G11.5, ceh-38, Y75B8A.6, cosa-1, pis-1,
klp-4, mbl-1, clc-3, Y39A1A.24, F53A9.6, glo-3, Y46D2A.2, pqm-1, laat-1, agxt-1, lim-9, nlp-9, tos-1, M117.1, dnpp-1, dhhc-2, aakg-2, W08F4.12, F59B1.2, F29B9.5, sftb-1, F21C10.3, pod-1, nep-12, copb-2,
C11D2.3, daf-1, paf-2, F13C5.2, Y57G11C.31, cnt-2, T23B5.3, Y75B8A.32, sli-1, phf-15, jac-1, xbx-6, max-2, dmd-7, sec-61.A, W01C8.5, unc-11, C18D4.8, lact-3, lon-3, gbb-1, C06E4.2, cyp-25A5, gln-3, nsf-1,
C48D1.1, pacs-1, atat-2, F10G7.9, sups-1, lin-42, gen-1, dcp-66, egl-3, fkh-9, fbxa-187, slr-2, ptp-3, rab-14, swt-1, gar-2, F11D11.3, natc-2, ebp-2, swan-1, lfe-2, pdfr-1, pmk-2, C34F6.7, nlp-16,
cit-1.2, txdc-12.2, sop-2, Y59C2A.3, slc-25A51, hsp-3, gldi-3, C15C8.4, C06B8.7, ets-4, F11E6.8, egl-13, W03G11.3, M05B5.3, W05H12.1, pcyt-1, fcp-1, gtap-2, jmjc-1, C32E12.4, ccep-135, F58E2.3, ckc-1, ppm-2, F38A5.2,
Y39B6A.1, C53C11.4, kola-1, adt-2, srp-7, grk-1, F59E12.6, frm-5.2, noah-1, somi-1, mtr-4, epg-5, arl-8, daf-2, glr-5, W05B5.1, fmi-1, mcp-1, R119.5, nkcc-1, mcm-3AP, bcc-1, rgs-2, T07D3.4, syx-16,
alg-1, Y38A10A.2, cog-1, lsy-12, nhr-90, paa-1, Y50D4C.5, ifg-1, gpn-1, del-1, rict-1, ccb-1, F35G2.1, ksr-1, rrc-1, vps-53, F56H11.2, ajm-1, C09G1.4, wshc-5, pct-1, tag-343, C11H1.7, best-8, klu-1,
ndx-7, Y37A1A.4, kpc-1, shk-1, T19D12.1, cat-6, K07C5.3, casc-3, T22F3.2, H11E01.3, F23H12.5, H03E18.1, jamp-1, T03F6.4, R01E6.2, K10D11.6, F09G8.7, cyp-33C8, npr-12, sms-1, scav-3, nhr-133, cal-1, C05G5.3, Y38C1AB.5,
pix-1, rcd-1, T04G9.4, clh-1, rbm-5, tbc-12, btb-21, fbxa-47, osm-8, cmk-1, R74.8, dve-1, lin-36, wac-1.1, sup-35, dpy-11, rab-7, aak-2, K01A2.3, lst-4, nhr-10, F40E10.5, nhr-84, F21D5.5, H27A22.1,
tars-1, cdk-12, tmd-2, hlb-1, dbd-8, glp-4, F10C2.3, ift-43, T25B6.6, luc-7L3, atgl-1, rhgf-2, F45D3.2, scbp-2, dpy-2, sur-7, pqe-1, swsn-3, F53E10.1, emb-30, sym-1, nhr-245, wip-1, sma-9, rund-1,
sec-23, Y46H3C.5, mgl-2, ugt-59, egl-15, let-363, nhr-112, T22B7.4, odr-2, lpl-1, mpk-1, F07C6.4, F13E9.11, F33D4.4, F09G2.2, lpr-6, mys-4, unc-79, sax-2, vhp-1, Y102A11A.2, gtnt-16, C44F1.1, C40H1.7, H12D21.10,
C05E11.3, daz-1, F15E6.6, zip-12, rgs-6, hmp-1, mab-31, pygo-1, hgap-2, smg-6, sek-3, pptr-1, bath-44, dip-2, C50E3.5, R03H10.2, gdh-1, Y32H12A.6, F23H11.2, atf-2, R06C7.2, C56G2.15, ZK858.6, elk-2, dyc-1,
gdi-1, atp-4, Y105C5A.15, B0041.5, ekl-4, mtcl-1, atln-2, math-41, scyl-1, rbm-25, Y17G7B.8, F36A2.2, C52B9.8, hrpu-1, kqt-1, tmem-184, frm-3, sago-2, scd-1, B0035.15, ztf-17, npr-2, him-1, idh-1, T01B7.5,
atf-4, Y39D8A.1, madf-5, aars-2, cnk-1, eel-1, apd-3, dmd-9, C27H5.2, C47E12.3, C14B1.3, F08C6.5, nhr-3, F58H1.5, oig-8, akap-1, T05F1.11, suca-1, mvk-1, haf-9, F57B1.5, Y71H2B.2, sut-2, tol-1, pan-1,
ptp-2, ctl-2, ncs-2, C54E4.4, atg-4.2, epc-1, ceh-100, aat-3, kgb-1, top-1, Y75B7AR.1, bam-2, D1086.5, zipt-11, F26A10.2, C34F6.10, F28C1.1, rsp-7, arrd-7, C29H12.6, madd-4, gsa-1, T07D4.2, F54E4.3, F19B10.10,
ddn-2, mask-1, tomm-70, F09C8.1, unc-96, ccf-1, ras-1, pac-1, grd-1, ins-30, nse-1, dhs-14, abts-3, F22E5.13, vpr-1, srlf-3, sma-3, lin-29, nhr-179, rbg-1, daf-5, F12F6.1, sqst-2, nlp-101, B0491.6,
scpl-3, alx-1, M116.5, acr-19, Y41D4B.17, bet-2, ipla-2, pbrm-1, Y54G11A.7, nas-15, F13B6.3, hsp-16.49, ldb-1, zip-3, svh-1, fkh-7, M04F3.2, nhr-110, rho-1, dpy-22, sos-1, gtf-2F1, bli-1, agt-2, T07F12.4,
plpp-1.1, wrt-4, maph-1.1, bli-4, lin-39, egl-23, ZK470.2, ZC328.3, rbc-2, sid-3, akir-1, ile-1, lgg-2, rfs-1, C31H2.4, Y105E8A.13, F57A8.1, Y73F8A.13, zyx-1, C50F7.5, bigr-1, Y113G7B.14, set-26, slc-17.4, pde-2,
T27A10.6, lrp-1, tba-7, abts-1, gtnt-41, F17E5.2, gldi-8, fbxa-146, tra-2, sec-12, icd-2, syx-3, snt-5, nlp-55, gei-4, R151.8, Y119D3B.12, T26C5.2, lido-7, gmps-1, unc-18, Y37H2C.1, gcc-1, math-28, tftc-3,
pir-2, BAH-4, unc-69, mig-38, hil-7, slc-17.5, W05H7.1, nosr-1, tbc-10, nadk-2, ain-1, C17C3.1, B0507.3, Y51F10.7, fbxl-3, selt-1.1, dpy-6, rsp-2, F26F12.3, lag-1, W09G12.7, plst-1, cpna-1, sipa-1, gakh-1,
F13D11.3, bah-2, K04B12.2, C32D5.12, sup-37, K02C4.5, gpa-2, C09F9.2, Y48C3A.20, nceh-1, Y40C5A.4, spat-2, hrg-13, znf-782, itsn-1, Y11D7A.5, ZK1055.6, sec-5, dlk-1, fum-1, cdh-7, F20A1.6, lin-41, skn-1, vps-11,
F55A4.4, W05H9.2, gpb-2, paqr-1, sql-1, miz-1, wdr-5.1, sup-17, F10E9.3, mrp-5, uad-2, clec-155, miro-1, zip-4, F16B3.2, jip-1, rbr-2, wrt-10, gcy-28, F36D4.5, lin-24, cyp-35D1, hsr-9, F46C5.6, acl-1,
C02G6.1, dys-1, cdc-37, lin-14, C34D1.4, ZK632.9, mkk-4, klu-2, sec-24.1, ugt-17, tra-3, K02D10.3, C50F4.9, hipr-1, fld-1, let-502, ZC262.2, arx-3, F57B7.2, F19C7.8, Y79H2A.3, ztf-3, sac-2, cec-1, B0244.10,
npp-24, F22B7.9, R02F11.2, aakg-5, gtl-1, Y55B1AR.2, C14B9.2, ttr-39, B0511.2, Y54G2A.26, pqn-20, trcs-2, bed-3, thoc-2, sptl-2, ift-74, magu-2, nhr-136, K10G4.3, eat-17, R04E5.7, Y17G9B.8, F58H10.1, F17A9.4, ntfc-1,
bah-1, ufbp-1, dhp-1, F55D10.4, F33G12.3, akap-17A, swip-10, smgl-2, F53B3.6, sex-1, Y73C8B.2, acly-1, egrh-1, eri-9, T11G6.5, fbn-1, elt-6, dpy-8, pnp-1, nrx-1, yap-1, fubl-2, alh-8, ccdc-55, ptc-1,
gly-11, H34I24.2, math-35, lpr-5, cnt-1, ist-1, clec-45, clec-178, pck-1, osm-12, chts-1, F52G2.3, hpo-34, ZK180.6, gldi-2, pak-1, mtm-3, cst-1, sad-1, unc-62, lmd-2, tag-52, W03G1.2, eat-16, kin-4,
math-26, pqn-41, vti-1, unc-13, cey-1, faxc-2, bed-2, cyp-35C1, unc-3, cdap-2, F37A8.5, Y56A3A.33, zfh-2, hpo-27, F18A11.5, F26C11.1, cfim-2, pha-1, swp-1, H06I04.3, daf-4, pod-2, sav-1, Y113G7A.12, talp-3,
pkc-2, ZK484.3, bca-1, set-25, C54D10.5, zak-1, elt-3, F55A12.5, tbc-16, rege-1, lgc-4, rde-1, flh-2, Y48G1C.6, sup-12, unc-80, flp-2, pdzd-8, unc-57, dnj-19, sto-5, C18C4.7, soc-3, ptb-1, M01E5.3,
F56D2.3, Y55B1BL.1, bicd-1, mca-1, B0310.2, K08B12.1, dlst-1, nhr-115, Y65B4BL.1, myrf-2, cct-2, H18N23.2, smg-2, smg-4, cdk-5, sams-2, E02H9.2, hrdl-1, sca-1, goa-1, F17C11.4, atf-7, rab-5, F28D9.4, rnp-1,
mdt-6, gba-1, nhr-41, npr-37, qui-1, golg-2, kreg-1, PDB1.1, nssp-83, scm-1, dgk-2, lin-9, dop-1, ric-7, pqn-18, F52G3.1, nlp-5, lin-10, wdr-23, nhr-6, glel-1, ced-1, znf-598, Y105E8B.7, nhr-213,
F41E6.12, F18H3.4, egl-43, cyl-1, rfc-1, catp-6, abl-1, unc-104, ace-3, iglr-2, cpr-2, Y43F8B.14, pcdr-1, gei-1, T12G3.2, sgca-1, aak-1, T04C9.1, lig-4, meic-1, F46G10.2, Y105C5A.1, mog-3, tiam-1, pkc-1,
srfb-1, clp-1, F52H2.5, edc-4, siah-1, str-268, F32H2.6, ZK287.1, inx-1, lin-66, mec-8, T16H12.3, F32B5.6, ced-12, F48G7.4, K03A11.5, rev-1, C29H12.2, cars-2, F20H11.1, W01C9.2, cdh-10, C17F4.2, btbd-10, alr-1,
ppfr-1, unc-2, mys-1, gba-3, F09C8.2, cdt-2, sdn-1, Y82E9BR.5, dnj-14, arrd-17, fbxa-180, ifc-1, daf-14, Y73B3A.20, exos-4.1, gei-8, vep-1, ZC123.1, rpl-31, F09G8.5, Y45G5AM.6, cTel55X.1, immt-1, hpk-1, nhx-5,
Y54G2A.28, cyy-1, shn-1, T09F3.2, soc-2, D2007.2, mif-4, nhr-65, lec-1, sax-7, ugt-19, F53C11.5, math-3, nol-56, tlf-1, szy-20, mec-10, ins-4, C35B8.3, B0001.3, hbl-1, F47D12.9, Y57G11C.18, sumv-2, C17H11.2,
nlp-81, che-11, cls-3, casy-1, best-9, egl-8, ddo-2, mdt-8, Y45G5AM.9, Y37E11B.1, glb-6, ZK757.2, hsp-110, dlg-1, ulp-1, F32B5.7, vacl-14, F09E5.10, swsn-1, lntl-1, ogt-1, Y50D7A.1, uba-1, pmp-3, rfip-2,
Y9D1A.2, cyp-33A1, ugt-16, F57B9.1, C05C8.7, tra-1, zfp-1, T16G1.2, T13H5.1, fbxl-5, lst-6, C44C1.1, gpcp-1, F46H5.2, mpz-1, cgp-1, cpr-4, aap-1, lin-11, C49C3.15, F49E8.6, Y50D4A.1, nhr-7, odr-4, dpy-9,
gei-6, K09E4.4, T23B12.6, gopc-1, M02E1.1, F22H10.3, gfat-1, C14H10.2, C15F1.2, Y105C5A.14, acs-1, cest-4, set-19, ndrr-2, erm-1, sma-4, T07E3.4, sec-3, kin-32, F25E5.8, lea-1, ZK177.2, pha-4, nlr-1, egl-44,
T04B8.5, D2096.11, cdc-14, sma-2, cah-3, cit-1.1, ape-1, F45F2.10, olrn-1, F21F3.6, rsbp-1, F46C8.8, Y17G7B.17, dnbp-1, aakg-1, asp-6, sru-8, Y45G12C.1, elf-1, Y105E8A.1, smrc-1, prx-10, zer-1, Y39G8B.7, serr-1,
nlp-99, F54H5.5, idpp-1, prx-1, cam-1, Y119C1B.10, C17B7.5, emb-8, rsd-3, srr-4, pals-6, Y73C8B.1, ucr-2.3, tcl-2, phm-2, mdl-1, sol-1, ifo-1, nhr-101, myrf-1, ZK131.11, nhr-142, R04E5.8, hrg-9, idh-2,
hxk-3, attf-4, C45G9.2, rnp-5, unc-77, lev-10, H04M03.12, larp-5, tln-1, prg-2, cab-1, K04F10.1, E02D9.1, ztf-22, F56H1.3, etr-1, T19D7.5, Y39E4B.6, C16H3.3, efn-4, pms-2, C14C11.4, ztf-8, npr-32, unc-76,
Y82E9BR.14, T07G12.3, sax-3, F53C11.1, ntl-2.2, unc-44, Y54B9A.1, C14C6.5, C31H5.5, capg-1, nas-37, sem-4, pugs-1, mrck-1, srdf-2.2, tsp-7, K04G2.7, slc-36.2, asd-1, eor-2, abu-13, rsd-2, adm-2, T16G1.9, acy-3,
noah-2, crp-1, gadr-6, spr-3, T24B8.3, clec-187, flad-1, twk-43, ears-2, sfrp-1, F44E5.5, daf-3, B0395.3, K09F6.7, K02F3.12, cdh-9, nhr-91, sphk-1, klp-3, B0353.1, mec-19, nhr-34, dnj-8, nhr-66, par-5,
clh-2, odc-1, ptr-4, hrpf-1, eff-1, let-49, mup-2, plc-2, myo-3, hzl-1, jhdm-1, Y22D7AR.6, sel-5, lhgd-1, H43E16.1, F47F2.1, nud-2, ugt-48, tra-4, blmp-1, C35E7.11, unc-40, lfi-1, unc-42, sqv-5,
F20G2.3, T10D4.6, ncl-1, twk-25, K03B4.2, C05D11.13, K10D11.3, pld-1, unc-50, F16C3.1, ZC477.3, C12D12.1, atg-18, F58D5.5, unc-41, Y41G9A.5, obr-3, egl-19, elt-2, glf-1, tram-1, nmy-2, F15B9.6, C36B7.6, eps-8,
zfp-2, pho-12, F28H6.6, cids-2, K09F5.6, ric-3, ehs-1, exoc-8, 2L52.1, C39D10.8, fbxa-67, Y43F4A.1, fce-1, hsp-60, rilp-1, snt-1, mai-1, dpf-6, elt-1, sax-1, ztf-6, Y57G11C.22, K02F2.5, oac-14, die-1,
igcm-1, jmjd-3.1, soc-1, hmbx-1, cap-1, peli-1, F10G8.8, serp-1.1, zip-11, F02C12.3, F09G2.1, Y48E1B.3, nhr-4, let-756, Y106G6G.2, M163.1, klp-20, nhr-80, F42H10.3, R07B1.6, elks-1, anoh-1, apt-9, E01G6.2, klc-2,
fbxa-69, lap-2, evl-14, C27D8.3, lir-1, dcn-1, R10H10.4, rnp-9, cpl-1, K02C4.2, herc-1, nhr-40, B0507.1, nhr-180, gei-3, cpna-5, trpp-9, spk-1, tyr-6, eri-6, C34F6.1, gtf-2H2C, aha-1, cct-8, npp-4,
C38D9.2, K07B1.7, gst-42, W01B11.6, dep-1, fli-1, K10C3.5, din-1, lron-12, spop-1, T04F3.1, let-607, nhr-190, pqn-65, sec-16A.1, gly-6, F10E7.11, C56E10.3, ags-3, nhr-46, C04E12.4, erp-44.1, gld-1, zgpa-1, eif-2Bepsilon,
unc-70, vps-52, rin-1, F14B8.5, K11G12.6, hpo-28, mdt-26, mgrn-1, K09E9.3, nhr-202, let-19, ptp-4A2, C01C4.3, ikke-1, Y48G1C.8, ZC239.6, ceh-37, F34H10.3, F55A11.1, xpf-1, tgn-38, prk-1, Y5F2A.4, C49A9.4, asic-1,
vha-10, C16A11.5, M01H9.3, grl-10, daf-28, T06G6.6, rig-3, tlp-1, T04B2.3, rbc-1, exos-3, dma-1, dpl-1, trap-3, cutl-24, pgk-1, lin-12, pqn-21, srsx-34, lmd-3, gldi-11, Y73B3A.18, sams-4, unc-34, R04E5.9,
B0001.5, nhr-113, wdr-20, vps-72, nep-17, coa-6, F33D4.6, atgp-1, R04A9.3, dmsr-1, glb-26, flp-12, men-1, clec-4, lsy-2, plc-4, mig-15, F25H2.12, ceh-34, lec-2, cmd-1, pptr-2, syd-9, mec-12, F09A5.2

Structure: OLL
Neuron class of two neurons with ciliated endings in the lateral outer labial sensilla.
Identifier: WBbt:0006847
Parent terms: is a outer labial neuron
Child terms with annotated genes: OLLR (354); OLLL (447)
